Organism: Caenorhabditis elegans
Source: WormBase phenotype annotations

Genes whose perturbation gives this phenotype (11):
- aph-1 (Gamma-secretase subunit aph-1): (allele) WBPaper00005082
- aph-2 (Nicastrin): (allele) WBPaper00002572
- glp-1 (glp-1/Notch intracellular domain): (allele) WBPaper00001008
- mex-3 (Growth-regulating factor;K Homology domain-containing protein): (allele) WBPaper00002572; (RNAi) WBPaper00005160
- mex-5 (Zinc finger protein mex-5): (RNAi) WBPaper00004634
- mex-6 (Zinc finger protein mex-6): (RNAi) WBPaper00005160
- pop-1 (Protein pop-1): (RNAi) WBPaper00002998
- pos-1 (RNA-binding protein pos-1): (RNAi) WBPaper00003223
- skn-1 (BZIP domain-containing protein;Protein skinhead-1): (allele) WBPaper00001521
- spn-4 (RRM domain-containing protein): (RNAi) WBPaper00005160
- wrm-1 (Armadillo repeat-containing protein wrm-1): (RNAi) WBPaper00037609

Phenotype: excess hypodermal cells
Embryos generate an excess number of hypodermal cells compared to control.
Identifier: WBPhenotype:0001643
Parent terms: is a cell number increased; is a hypodermis development variant
